Organism: Danio rerio
Source: Alliance of Genome Resources disease annotations
Evidence codes: IEA electronic annotation

Associated genes (1):
- tshr (thyroid stimulating hormone receptor): implicated via orthology, IEA based on TSHR (Hsa)

Disease: congenital nongoitrous hypothyroidism 1
A congenital hypothyroidism that has material basis in mutation in the TSHR gene on chromosome 14q31.
Identifier: DOID:0070126
Synonyms: CHNG1; HYPOTHYROIDISM DUE TO TSH RECEPTOR MUTATIONS; Hypothyroidism, Nonautoimmune
Parent terms: is a autosomal recessive disease; is a Congenital Nongoitrous Hypothyroidism
